# SP6 (Sp6 transcription factor)

Organism: Homo sapiens
Source: ChEA3 tissue library, liver
Content: genes co-expressed with the factor in samples of this tissue

Co-expressed genes (300):
NOTUM, FGF3, IGDCC3, DLX5, KRT31, ASIC1, TRH, OC90, RHBDL3, FGF9, AMBN, GNG4, PHOX2A, EVX1, CHRNA3, NKAIN4, WIF1, RPL34P27, FGF4, RASGRF1, MACROH2A2, DLX3, FGF17, BMP4, ASPSCR1,
RP5-1168A5.1, NXPH3, TTC29, SSC4D, KRTAP7-1, LIX1, MSX2, RPL37A, RPS7, RPL23, TMEM101, RASL10B, FREM1, RPS20P35, OLIG3, NAT14, EDN3, CD8B, ZNF581, DRC11, CNMD, SP9, RP11-563H6.1, SALL3, STRA6,
SEZ6L, RPS28P7, FGF20, SP7, MYCN, RP11-435F13.2, NECTIN1, KRT28, POLR1D, KCNJ9, QARS, HRC, PLPPR5, DLG3, KRT35, CTB-50L17.10, MUSTN1, SPATC1L, TMEM248P1, SHISA6, PCP4, ANKRD65, AC079150.2, SNRPA, RP11-1166P10.7,
ALLC, RPS19, ISM2, BTBD2, ZSWIM5, RPL29, LDLRAD2, ZNF579, DDAH2, APCDD1, SSUH2, PLSCR5, TBXT, RP11-769N21.2, DVL2, IL17A, HTR1D, CPNE9, RPL36AP26, MFAP2, PRAG1, RPL14, RPS18, KDELR1, RPSAP12,
OR7E4P, ZNF282, MRPL10, SOCS2P2, FAAP20, ENTREP3, RPL11, GFRA3, PTGDR2, TRIM60P19, RPS17, RPL28, ATP1A2, HEY1, MEX3A, NPM3, SNTG1, WFIKKN1, HOXA3, EIF3F, RPL19, ATP6V1B1, HABP4, ZNRF3, CTXN1,
PPM1H, GTF2F1, FAM3B, COL26A1, VWA5B2, PPP2R1A, BLMH, SOX12, RPL27A, FBL, PELP1, MZT2B, NKD1, ITM2C, RANGRF, SMARCA4, RPRML, WNT6, GABRA3, AC092933.3, FIZ1, CPSF1, VANGL2, TNFRSF19, ZBTB12,
BGLAP, TMEM132C, ISYNA1, RPS28P1, SOX2, IMPDH2, SP5, RPL35A, ASCL5, RP11-120B7.1, CLSTN1, TRIM28, SPINDOC, KREMEN2, GPX5, RPL12, ZNF362, SAMD1, RPS20, DYRK1B, BMP7, NLE1, KCNJ10, EIF3H, NRXN3,
RANBP3, CIMIP1, NT5C3B, DCTN1, KRTAP19-6, TP53I3, RP3-522D1.2, PCSK1N, RPL10A, SRC, AP4M1, RPL18, RPS9, NT5DC2, RP11-159D12.5, CHST14, CGREF1, IGF2BP2, NRBP1, XRCC1, SORCS3, ZNF503, RFXANK, HS3ST5, RPS8,
RP11-641D5.1, EHMT2, RP11-302F12.1, MYPOP, H1-10, DSPP, NMNAT1P3, RP11-452N17.1, RPS14, IL17RD, RPS6, TTLL4, RHBG, RPL13A, RNF43, HAND1, RPS4XP23, PRR3, CHGB, PPP2R3B, BSX, RPS27A, RPSA, RPL24, PLCG1,
MIER2, CA11, RBM15B, STK25, CUEDC1, ZNF703, EEF1G, ETV4, RPL27, NKX2-8, CFAP126, DRD5, RAC3, PTBP1, GNL1, P3H4, BMF, EIF3E, MDFI, PTP4A3, LRRC45, DPEP1, DQX1, TUBA5P, RP11-300I6.5,
CSN2, URM1, GPX7, LGR5, KCNU1, CEMP1, DVL1, FZD10, RPS3, SH3GL1, AC017080.1, GPD1L, CDK4, FRAS1, LEF1, CNOT9, ERCC2, RPS2, HNRNPUL1, MYL6B, GTF3C5, DMPK, PIK3R2, TMEM278, CPSF3,
AXIN2, FGD1, KCNJ5, SV2A, RPLP1, KB-1410C5.4, SLC7A3, MUCL1, SCGB3A1, TBKBP1, GOLGA2P7, RPS4X, RP11-466H18.1, STRN4, ZBTB22, PTK7, TAF6, MTA3, ANKS6, DUSP7, PODXL, TIMM9P3, DCAF15, SCT, PRMT1
